Organism: Homo sapiens
Source: miEAA, NPInter mature

microRNAs (12):
- hsa-miR-100-5p
- hsa-miR-1207-3p
- hsa-miR-145-3p
- hsa-miR-152-3p
- hsa-miR-199a-5p
- hsa-miR-199b-5p
- hsa-miR-205-5p
- hsa-miR-296-3p
- hsa-miR-31-5p
- hsa-miR-370-3p
- hsa-miR-5195-3p
- hsa-miR-6893-3p

microRNA set: NDUFA13
